osteogenesis imperfecta type 18
Mus musculus, Alliance of Genome Resources disease annotations

An osteogenesis imperfecta characterized by congenital bowing of the long bones, wormian bones, blue sclerae, vertebral collapse, and multiple fractures in the first years of life that has material basis in homozygous or compound heterozygous mutation in TENT5A on chromosome 6q14.1.

Identifier: DOID:0111848
Synonyms: OI18; osteogenesis imperfecta type XVIII
Parent terms: is a autosomal recessive disease; is a osteogenesis imperfecta
Evidence codes: IEA electronic annotation

Associated genes (1):
- Tent5a (terminal nucleotidyltransferase 5A): implicated via orthology, IEA based on TENT5A (Hsa)
